# HM13-AS1

Organism: Homo sapiens
Source: Enrichr library lncHUB lncRNA Co-Expression
Set type: genes whose expression correlates most with the named gene across public RNA-seq samples
Resource: https://amp.pharm.mssm.edu/lnchub/

Genes (100):
ABHD18, ADGRE2, AGO4, ARL17A, ARL17B, ARRDC5, ATAD5, ATG16L2, ATP8B4, BIN2, BTBD18, C11orf21, CARD8, CCDC200, CCNL1, CD33, CLEC12A, CNTRL, CSF3R, DNAH1, DNHD1, DOCK2, EBLN2, FAM186B, FAM229A,
FLT3, GAB3, GAPT, GOLGA8H, GOLGA8K, GOLGA8O, GOLGA8Q, GOLGA8R, HSH2D, INPP5D, IRAK3, ITGA4, KMT2D, LINGO3, LRRC37A, LRRC37A2, MACROH2A1, MIS18BP1, MPHOSPH9, MSH5, MYO1F, NAIP, NCKAP1L, NFE2, NKTR,
NPIPB13, NPIPB2, NPIPB3, NPIPB4, NPIPB5, NPIPB6, NPIPB8, NPIPB9, NUTM2G, OGT, P2RX1, P2RY8, PARVG, PEAK3, PLCB2, POLG2, PRAM1, PRSS57, RAB37, RAB44, RASGRP2, RASGRP4, RGL4, RGS18, RSKR,
S100Z, SIRPB2, SLC22A16, SPDYE1, SPDYE16, SPDYE17, SPDYE2, SPDYE21, SPDYE2B, SPDYE3, SPDYE5, SPDYE6, SPDYE8, SPDYE9, SPN, TEC, TEX52, TMEM71, TSPAN32, TSSK3, TSSK4, USP15, WDFY2, ZNF169, ZNF852
